Organism: Sus scrofa
Source: Gene Ontology annotations
Aspect: molecular function
Evidence codes: IEA electronic annotation

Genes annotated directly (1):
- AADAT (aminoadipate aminotransferase): enables, IEA

GO term: glycine:2-oxoglutarate transaminase activity
Catalysis of the reaction: glycine + 2-oxoglutarate = glyoxylate + L-glutamate.
Identifier: GO:0047958
Synonyms: glutamate-glyoxylate transaminase activity; glycine:2-oxoglutarate aminotransferase activity; L-glutamate:glyoxylate aminotransferase activity
Parent terms: is a amino acid transaminase activity
